# NAD+ binding

Organism: Rattus norvegicus
Source: Gene Ontology annotations
Aspect: molecular function
Evidence codes: IBA biological aspect of ancestor; IEA electronic annotation; ISO sequence orthology; ISS sequence or structural similarity

Binding to the oxidized form, NAD, of nicotinamide adenine dinucleotide, a coenzyme involved in many redox and biosynthetic reactions.

Genes annotated directly (6):
- Uxs1 (UDP-glucuronate decarboxylase 1): enables, IEA; IBA; ISO
- Hpgd (15-hydroxyprostaglandin dehydrogenase): enables, ISS; IEA; ISO
- Cryl1 (crystallin, lambda 1): enables, IEA; ISS; ISO
- Hadh (hydroxyacyl-CoA dehydrogenase): enables, IEA; ISS; ISO
- Sirt5 (sirtuin 5): enables, IEA; ISS; ISO
- Sirt2 (sirtuin 2): enables, IEA; ISO

Genes annotated directly: enables, IEA (7):
- Ehhadh (enoyl-CoA hydratase and 3-hydroxyacyl CoA dehydrogenase)
- Hadha (hydroxyacyl-CoA dehydrogenase trifunctional multienzyme complex subunit alpha)
- Sirt1 (sirtuin 1)
- Sirt3 (sirtuin 3)
- Sirt4 (sirtuin 4)
- Sirt6 (sirtuin 6)
- Sirt7 (sirtuin 7)

Genes annotated directly: enables, ISO (5):
- Glud1 (glutamate dehydrogenase 1)
- Aldh1a3 (aldehyde dehydrogenase 1 family, member A3)
- Aldh1a1 (aldehyde dehydrogenase 1 family, member A1)
- Parp14 (poly (ADP-ribose) polymerase family, member 14)
- Aldh9a1 (aldehyde dehydrogenase 9 family, member A1)

Shown not to apply (2):
- Parp9 (poly (ADP-ribose) polymerase family, member 9): enables, ISO
- Zc3hav1 (zinc finger CCCH-type containing, antiviral 1): enables, ISO

Identifier: GO:0070403
Synonyms: NAD (oxidized) binding; oxidized NAD binding; oxidized nicotinamide adenine dinucleotide binding
Parent terms: is a anion binding; is a NAD binding
